GAD Gene-Disease Associations
Organism: Homo sapiens
Source: Harmonizome
Gene-disease associations curated from genetic association studies

## response to antidepressants
disease cluster belonging to disease group psych (Genetic Association Database)
Genes: HTR2A, NR3C1, SLC6A2

## hypertension; occupational diseases
disease cluster belonging to disease group unknown (Genetic Association Database)
Genes: ADRB1

## renal graft survival
disease cluster belonging to disease group renal (Genetic Association Database)
Genes: MTHFR, MTR, NOS3

## lipoprotein(a) concentration
disease cluster belonging to disease group metabolic (Genetic Association Database)
Genes: LPA

## asthma; allergies
disease cluster belonging to disease group immune (Genetic Association Database)
Genes: IL13, NOD2

## adenocarcinoma; colonic neoplasms; microsatellite instability; rectal neoplasms
disease cluster belonging to disease group cancer (Genetic Association Database)
Genes: BRAF, KRAS

## alcoholic liver diseases; alcoholism; liver diseases, alcoholic
disease cluster belonging to disease group unknown (Genetic Association Database)
Genes: ADH1B, ADH1C, ALDH2, CYP2E1

## bone diseases, metabolic; osteoporosis; spondylitis, ankylosing
disease cluster belonging to disease group metabolic (Genetic Association Database)
Genes: VDR

## protein c deficiency; venous thrombosis
disease cluster belonging to disease group unknown (Genetic Association Database)
Genes: F2, F5, PAFAH1B2, PROC

## cardiovascular diseases; intracranial thrombosis; lupus erythematosus, systemic; systemic lupus erythematosus; thrombosis
disease cluster belonging to disease group cardiovascular (Genetic Association Database)
Genes: MBL2

## plasma c4b binding protein levels
disease cluster belonging to disease group hematological (Genetic Association Database)
Genes: C4BPB

## inflammatory bowel disease ; colorectal cancer
disease cluster belonging to disease group immune (Genetic Association Database)
Genes: SMAD2

## coronary artery disease; metabolic syndrome x
disease cluster belonging to disease group cardiovascular (Genetic Association Database)
Genes: LTA, PPARGC1A

## diabetes, type 2; atherosclerosis, generalized
disease cluster belonging to disease group metabolic (Genetic Association Database)
Genes: APOC3

## ace activity
disease cluster belonging to disease group unknown (Genetic Association Database)
Genes: ACE

## diabetes mellitus, type 1; diabetic nephropathies;
disease cluster belonging to disease group unknown (Genetic Association Database)
Genes: ICAM1

## escherichia coli infections; haemolytic-uraemic syndrome; hemolytic-uremic syndrome
disease cluster belonging to disease group unknown (Genetic Association Database)
Genes: F2, F5, MTHFR

## ethnic origin
disease cluster belonging to disease group other (Genetic Association Database)
Genes: ACE

## anemia, sickle cell; hemochromatosis; iron overload; sickle cell anemia
disease cluster belonging to disease group hematological (Genetic Association Database)
Genes: HFE

## anemia, sickle cell; beta-thalassemia; hemoglobinopathies
disease cluster belonging to disease group hematological (Genetic Association Database)
Genes: HBB

## lipoprotein, ldl; cholesterol, ldl
disease cluster belonging to disease group metabolic (Genetic Association Database)
Genes: HP

## activated protein c resistance; respiratory distress syndrome, adult
disease cluster belonging to disease group hematological (Genetic Association Database)
Genes: F5

## primary hyperparathyroidism
Xref MGI. (Human Disease Ontology, DOID_11202)
Genes: AIP, CASR, CDC73, CDKN1B, MEN1, PTH

## cholesterol; triglycerides; diabetes, type 2; obesity
disease cluster belonging to disease group metabolic (Genetic Association Database)
Genes: FABP2

## blood pressure; aldosterone; glomerular filtration rate; renal plasma flow
disease cluster belonging to disease group cardiovascular (Genetic Association Database)
Genes: AGTR2

## arthritis, rheumatoid; cardiovascular diseases; inflammation; rheumatoid arthritis
disease cluster belonging to disease group cardiovascular (Genetic Association Database)
Genes: HLA-DRB1

## familial spondyloepiphyseal dysplasia tarda, brachydactyly, and precocious osteoarthritis
disease cluster belonging to disease group developmental (Genetic Association Database)
Genes: COL2A1

## psoriasis; psoriatic arthritis
disease cluster belonging to disease group immune (Genetic Association Database)
Genes: HLA-C

## burns; disease susceptibility; sepsis; systemic infection
disease cluster belonging to disease group unknown (Genetic Association Database)
Genes: CD14

## asthma; rhinitis, allergic, perennial; rhinitis, allergic, seasonal
disease cluster belonging to disease group immune (Genetic Association Database)
Genes: SERPINE1

